# Adipose-L2-hcDC2

Organism: Homo sapiens
Source: Enrichr library Azimuth 2023
Set type: marker genes of a cell type
Resource: https://azimuth.hubmapconsortium.org/

Genes (9):
- AREG (amphiregulin)
- CD74 (CD74 molecule)
- HLA-DPA1 (major histocompatibility complex, class II, DP alpha 1)
- HLA-DPB1 (major histocompatibility complex, class II, DP beta 1)
- HLA-DQA1 (major histocompatibility complex, class II, DQ alpha 1)
- HLA-DQB1 (major histocompatibility complex, class II, DQ beta 1)
- HLA-DRA (major histocompatibility complex, class II, DR alpha)
- HLA-DRB1 (major histocompatibility complex, class II, DR beta 1)
- RTN1 (reticulon 1)
